# MP_PREMAXILLA_HYPOPLASIA

Organism: Mus musculus
Source: MSigDB 2026.2.Mm, Mammalian Phenotype Ontology

decrease in the number of normal cells in normal arrangement in the premaxilla, typically resulting in decreased size

Members (10):
- Crkl (Crk like proto-oncogene, adaptor protein)
- Zic3 (zinc finger protein of the cerebellum 3)
- Alx1 (ALX homeobox 1)
- Memo1 (mediator of cell motility 1)
- Col2a1 (collagen, type II, alpha 1)
- Tcof1 (treacle ribosome biogenesis factor 1)
- Satb2 (special AT-rich sequence binding protein 2)
- Dlg1 (discs large MAGUK scaffold protein 1)
- Gas1 (growth arrest specific 1)
- Ift140 (intraflagellar transport 140)

Exact source: MP:0004871
